CCDC73 (Homo sapiens): relations recorded in curated interaction databases

CCDC73 interacts with GAN (BioGRID) [PMID 26460568]; RNF123 (BioGRID) [PMID 29676528].